Marie Unna hereditary hypotrichosis
Homo sapiens, Orphanet rare diseases and associated genes

A rare autosomal dominant hair loss disorder characterized by the absence or scarcity of scalp hair, eyebrows, and eyelashes at birth; coarse and wiry hair during childhood; and progressive hair loss beginning around puberty.

Identifier: ORPHA:444
Parent terms: is a Genetic alopecia; is a Alopecia

Associated genes (2):
- EPS8L3 (EPS8 signaling adaptor L3): disease-causing germline mutation(s), PMID:23099647
- HR (HR lysine demethylase and nuclear receptor corepressor): disease-causing germline mutation(s), PMID:19122663
